H3K27me3 Fetal Heart
Homo sapiens, Enrichr library Epigenomics Roadmap HM ChIP-seq

Set type: genes marked by a histone modification in a cell type, from ChIP-seq
Resource: http://www.roadmapepigenomics.org/

Genes (667):
PTH, PTPRD, SCN8A, PDE2A, C2CD4B, GALNTL6, DDIT4L, CTXN2, CMTM8, CFD, CYP2A7, DOK6, STEAP2, SCRT2, CRYGD, SPACA1, TEX9, SNX16, TMEM26, SLC6A6, TMEM130, SLC7A2, GFI1B, KCNG1, TAAR5,
OVOL1, SMAGP, C1QL1, FGF9, WNT7B, ABCA6, CRISP2, B3GNT4, APOH, PTGS1, WNT10B, RASSF10, SLC10A4, MT2A, SCTR, PCDHAC2, KLF14, CD70, POU2F2, OR6X1, STAB2, FAM135B, SLC30A10, EMILIN3, CCR5,
STXBP2, SP5, ITGA6, CD8A, SLC36A3, NDST3, ERN2, TNFRSF11B, STC1, KCNN3, DSC3, CLEC2L, ARL5C, LYPD1, TGM7, SLC5A5, THBS4, ACP5, RNF180, NANOGP1, SYCN, NRK, FGF20, DLEC1, FAIM2,
GIPC2, SLC26A8, SPRR2B, MIR148A, LRRC15, PYCARD, PGLYRP1, NECAB1, SAMD12, PXDN, NIPAL4, DIO3OS, ATP13A4, LIPF, SORL1, PRR16, GJB2, SPTA1, IFNA13, CALN1, ISM2, SPOCK2, IFNA8, MMADHC, CHST4,
FMNL1, ADM2, IFNA5, FAM78B, PTX3, VWA3B, OR2V2, CD300A, SLFN14, PDYN, NPL, KLHL35, GALNT12, OTOP3, TTC39A, ADAMTS2, ATP6V0A4, SLC16A12, GPR101, FEZF1, PCDHB1, TREM2, SEMA6D, S100A10, NPPC,
LHX9, ACTA2, BCAT1, APOL4, WFDC12, POU3F4, NELL1, SNCAIP, OR52N5, KCNK15, NPFFR2, TMEM151B, CPVL, BEGAIN, ITGA1, APLP1, EBI3, OTOR, BARX2, HS3ST1, NLGN4X, GJB3, IGFBPL1, MIR483, NDNF,
COL12A1, ADARB2, MMP24, ITPR3, SHISA2, CYP24A1, DOCK10, OVOL2, KCNS1, RAB11FIP4, F2RL1, HTR2A, MFSD6L, CHGA, SLC6A20, SULT4A1, MGLL, ST6GAL2, TNFRSF10D, NODAL, CDX4, DBX1, IL20RA, SYK, BAIAP3,
DTNA, FETUB, PCDHB4, DGKZ, TAGAP, CABP7, SYT3, NMI, SPATA13, ZCCHC18, CHMP7, TMEM169, TUBB3, WNT7A, B3GAT2, RAMP3, RGS4, CHRNA7, THPO, FUT2, GABRA2, GRM1, MIR147B, IFITM3, CHRDL2,
BMP8B, SPRR2A, CDA, C1QTNF4, EDN3, TTC22, TRNP1, VSX1, SH3GL2, RGS7, FADS6, PECR, SH3BGRL2, PALM3, SLC30A8, SLITRK2, SLC25A21, SLC6A1, PLK5, GABRG3, ANKRD55, KL, TNFRSF10A, BEST2, CYYR1,
KCNAB1, GAL3ST4, TACR3, MYH14, EFNA3, CRMP1, CRABP1, ISL2, RASL10A, NPR3, UNC93A, UNC5C, MIR190B, SNTG2, TMEM132D, CCND1, MMP2, HTR2C, ISLR2, PCDHGC4, GPR139, SPECC1, LOX, TPM3, TBC1D8B,
BPIFA1, CERS3, FREM3, CPT1C, DBX2, CRYBB2, CAMSAP3, CLEC4G, TF, CPXM2, FRMD4A, CD69, SHISA8, RNF182, GLIS1, SPINT1, CYP2J2, DCC, SNTB1, MBNL3, FGF11, CMKLR1, PRRX2, SOX7, DEGS2,
TMEM235, MEOX2, COMMD3-BMI1, LRTM2, SYT12, LAMA1, CDH12, IFNA4, SLC6A15, TDRD7, RNASE2, ARID3B, ATOH7, CACNA1A, CYGB, RIC3, TNK1, ESYT3, NEUROD6, SPRR2F, ANGPT2, HAP1, DKK1, OTOP1, PCSK1,
HTR6, BMP8A, GJA4, PNPLA5, CPA3, SCGB1C1, CCR2, APOL1, IL10RA, COL1A2, COL19A1, CMTM2, SLC15A1, ZEB2, LYPD3, CHD5, PADI4, SLC38A5, PDE9A, NTSR2, CLIP4, DRD4, UBL4B, GREB1L, MYO3A,
MMP3, ERRFI1, PPM1N, LAMC3, IL17A, NCAN, NPM2, GJD4, RARG, GRIN3A, TRPC5, ADCYAP1, ITGBL1, TIMP4, CXCR4, RPTN, TEX15, ABCC3, RASSF1, COL1A1, SLAMF9, SRGAP3, PIK3R6, NEUROG2, LGI3,
PROK1, ABCG2, PCDHAC1, CFTR, FGF14, ZCCHC12, CYP2A13, CACNG2, ZNF804A, CDH10, TMED11P, HPGD, ROPN1B, ROPN1, SORCS1, RIPPLY2, GLB1L3, RNASE3, TMEM151A, CD14, DGKK, LUZP2, OR1J4, TRPM6, APOL2,
CCKBR, IFNA10, SPRR2D, ESPN, CALB2, ARPP21, EGFL6, CHRNB2, FRMD5, GFRA2, SPRR2G, MYT1, CLVS1, GPR26, SUSD5, L3MBTL4, ST8SIA1, TRMT5, EPHA3, HR, DPPA4, RTBDN, UPK3A, TRIM36, SLC4A11,
SPOCK3, CHRFAM7A, TPPP3, PTF1A, PAPLN, EPB41L4B, SOWAHA, MAB21L1, ARRDC2, IQGAP2, AK5, GAPDHS, SHISA9, COMMD3, DNAI2, SPTLC3, RUNDC3B, ADAM12, RPRML, ASTN2, IFNA2, FGF10, PIK3AP1, CNGA2, KCNIP2,
FCAMR, VAT1L, DGKI, NPVF, DNER, BRS3, IFNA16, CBLN1, ARSI, PLD5, TFAP2C, NANOGP8, SLC38A11, CARTPT, PHLDA2, HAPLN1, GRIN2D, BHLHE22, FAM163A, TNFRSF13C, RBM11, NOS1AP, OR2D3, TMEM233, DLG3,
SEMA4A, PCP4L1, APBB1IP, TLL1, DHDH, SNCA, SERTM1, PELO, PITPNM3, PAK3, AP1M2, IL7, KCNJ3, PRR18, TREML4, LIPG, SLC6A7, ATP12A, COTL1, SVEP1, THBS2, NLGN4Y, ATP8A2, PTGIS, KCNH4,
PATL2, DUOXA1, KCNC3, SPRR2E, NPBWR1, PTGS2, BHLHE41, PENK, FBLL1, CARD6, FBXO39, AMN, PRELP, TNP1, TNFRSF10C, GCKR, DNAH11, RESP18, PRUNE2, CST6, SLC17A1, BSND, SRRM4, DUOX1, RIN3,
RAB3C, ANKS1B, CSMD1, KCNG4, SCGB1C2, NRG3, HRH3, GREM2, FAS, NANOG, TFCP2L1, LIF, DAAM2, MTMR7, LRRC38, CYP4F22, LYN, GPR160, COL6A5, NXPH2, MCOLN3, IFITM1, MMP17, ESM1, TEKT1,
TMEM132C, RASSF6, ZSWIM2, PCDHB16, ADAMTS16, FOXB2, CNFN, NETO2, KCNMA1, CREG2, BEAN1, ATRNL1, RAB31, ARSJ, GPR176, BCL6B, MT1X, RIT2, PRDM14, STEAP4, FUT2BP, TMEM59L, MYH1, SAMD11, LIPN,
FBXO41, NKAIN4, NHSL2, IFNA6, CLDN11, STAC2, NKD2, IFNA21, SNAP91, ITK, IGFN1, CYP2S1, CBLN4, TNFRSF10B, GRM5, TEKTL1, SERPING1, FN1, COL15A1, STXBP1, ST8SIA3, RNF222, CRHBP, SPINK2, CDH18,
CTNND2, SFRP5, MAK, CDC42EP1, GPM6A, IFNA1, AVPR1A, MRGPRE, PCDH10, MPZ, IFNA14, IL7R, ABI3BP, ZFP42, RAB8B, TUBB4A, ACVRL1, VWA2, ST8SIA4, FOXP2, MAPRE2, SCGB3A1, MIPOL1, FGFR4, NFATC2,
MAP7D2, NLRP6, SNED1, FGL2, CAMK1D, CPE, COL28A1, ITGA4, CNGA3, KCNV1, NFE2, BMPR1B, SCN10A, RHOH, BMI1, GLT8D2, A1CF, RIIAD1, CD38, CALML5, VWA5B2, TAF4B, APOL3, TNFRSF1B, OR10A6,
LMO3, RBM46, MLPH, OR1J2, IFNA7, ZNF648, NKX2-6, ETV4, NMS, KCNH3, SLC18A3, LAMP5, PLXDC2, NOXO1, KANK4, IFNA17, CXCL12, PVALB, GUCY2D, OTP, TCF15, TMEM213, TCEAL5, NT5C1A, MATK,
CYP2A6, IZUMO1, FAM131B, RASSF5, NKX1-2, HS3ST4, TMOD1, LRRK1, CLEC7A, MCHR1, CYP2E1, FRZB, ABCG4, HTR1A, IL38, MDFI, MOS
